# reduced

Organism: Homo sapiens
Source: Harmonizome dataset GeneRIF Biological Term Annotations
Set type: biological term
Association: gene-biological term associations from literature-supported statements describing functions of genes
Measurement: association by literature curation

Genes (2630):
SGTA, IGF2R, SLC25A13, GHR, MAF, ADAM22, CHGA, SMURF1, TJP1, CTSE, ADGRE5, PTP4A2, RGS5, CYBA, HYAL1, ABCG1, CDK6, DDX3X, TTR, PARK7, ANGPT1, SYK, SERPIND1, TNFRSF8, NTRK2,
ASCL4, APH1A, ADAM10, FH, GPI, LYNX1, PALB2, HRH4, LFNG, ITGA2B, MRE11, RNASE3, KCNE2, CBFA2T3, ARHGAP29, RBPJ, TRIB2, CYP17A1, ZNF148, HMGA2, FAM110C, BPIFA1, PRDX2, CHST3, NAB1,
ZFP36, SOX5, CALB1, KAT7, TYRP1, SEMA4F, ELN, MIR96, C4A, PPM1B, PLK1, TFRC, SCN1B, SLC2A4, ERCC3, HAMP, INSL3, RAB4A, CHRNA5, HELZ, TXNL1, CAMK2G, ASPH, CFH, H4C14,
CD276, CRHR1, FLOT2, SUOX, SLC47A2, GLUD1, EPCAM, SPP1, TCF3, MIR100, DND1, ITGA2, FEZ1, PHLPP1, LRP5, DPP4, PRKACB, MX1, CBS, BRCA2, FOSB, EFNA2, MSLN, RDX, KEAP1,
ACACA, MCL1, CHRNB2, MST1R, SLC22A5, CCS, DOHH, FLT3, GALNT1, OR7D4, ADAM8, CYP1A2, FMR1, TNFSF12, EP300, CXCL8, UBE2C, ATP1A3, CLTC, PRDX3, ATP1A2, IL3RA, SALL1, TNFRSF4, ABCC3,
TLR8, PTGER2, RETSAT, CASP10, ERAP1, APOL1, HES1, MUC1, ICOSLG, PRMT5, ICOS, AKR1C1, TNFRSF9, IL1R2, AIMP1, CD3D, H19, FOXG1, TBC1D4, ADRA2A, FKTN, GPX1, MRC1, ITGA6, NCF2,
AOX1, TRA2B, MYBBP1A, SMARCA2, F12, GCM1, SOS1, FRAT1, DICER1, COMP, UPK1A, SLC39A2, SLC52A2, TMOD3, SLC10A2, ZP2, MITF, PTCH1, ABCA3, FUT7, STUB1, TRIM63, LDLR, SLC18A2, HHEX,
MCPH1, NDRG2, LHCGR, CHCHD4, TBPL1, TCOF1, TGFB2, CNTF, HAND1, ITGA4, NPM1, MAP4K5, HS6ST1, JPH2, PUS1, MMP11, CYP21A2, HIC1, PINK1, LIPG, GABRG2, ABCB5, WDFY4, NOG, PTPRD,
HEXB, PIK3CA, MIR191, ERCC6, CHKB, ADAR, NDRG1, CASP14, SLC40A1, GPSM1, GBP1, SIGMAR1, RBM25, IL4R, CD34, DRD2, CLEC16A, GLDC, GIPC1, HOXB7, FUT3, SYNGAP1, FAF1, SCFV, CLDN2,
MMEL1, CFTR, EID1, VASH1, LHX3, GALNT2, HTT, APEX1, AQP3, ERBB4, FANCD2, KCNH1, CCR5, TFAP2A, HDGF, TG, BTK, ISL1, SNX27, PTBP2, PDP1, IDE, SECISBP2, MIR425, S100P,
MIR449A, EGLN3, CST6, NR3C1, MIR203A, SLCO1B1, FGF21, IFRD1, HAP1, TMOD1, NR1H2, C1GALT1, TGFB3, ATOH1, SET, SIAH2, F8, GSR, MBD2, DIABLO, LMNA, SIRT1, NFATC2, TBXA2R, FGF23,
NOD1, MIR208B, KCNJ6, PDK1, ITPR2, HLA-DRB1, CACNA1A, HLA-DQA1, OCLN, RAC2, ABCC1, CFB, UCP3, OPTN, XAF1, IL22, PHB1, CLIC1, PTPN13, TUSC1, CLCN1, LILRB2, GNG7, HR, CCL3L1,
AFAP1, NFATC1, GNL3, HYAL2, ADRB2, APOA2, CD47, SOCS2, CAPN2, ITM2B, SIRT3, MTHFR, MIF, ITGAM, SUMO1, SFPQ, RAB27B, NTRK1, FASN, ASMT, HSD11B2, SOD3, IL3, MIR3148, S100A8,
CCL3, AQP2, APIP, AREG, SH3KBP1, FGA, MYBPC3, NPC1, UBA7, ABL1, PSMB7, TWIST1, VSX2, CNGA3, TIMP3, NFE2L2, KLRD1, RAN, PITX2, BSG, LCK, MIRLET7B, ABCB1, SEMA3A, INSR,
TNFRSF1B, OGT, MIR15B, EPHA1, FOXO3, MAPK3, HLA-DRA, TMX1, MYBL2, IL12RB2, IL1A, ERBB2, IFNA1, ADAMTS1, SLC6A3, ZNF703, NPC1L1, VIM, PPARA, BECN1, EPHB4, SETD7, LBR, PRODH, MIR562,
FGFR1, TRPV6, ANXA6, CD207, GADD45A, HTR3A, SLC30A10, FTMT, INPP5E, EIF2S1, DMBT1, EXOC8, PHLDA2, RASSF1, ENO2, EHMT2, GRM3, CD93, RELA, POLG, DSC2, TRIM5, CALCA, SERPINF1, VEGFC,
KIR2DL2, DAPK1, DAOA, TFR2, OSBPL11, IQGAP1, PLA2G4A, CRH, CDK5R1, HSPA5, HAND2, RIPK2, KDR, IL22RA1, KCNJ2, MMP2, TDRG1, ETV5, KIN, TARDBP, CYP7A1, SFTPB, CDH5, FHL1, SMN1,
FGFR2, DNMT3A, CHST11, DROSHA, H3-3A, BCL2, IL17A, HOPX, DIAPH1, TRAF2, DAO, ADRB3, SMAD3, UNG, AP4M1, SP1, RUNX2, ORAI1, HAPLN2, KCNE1, G0S2, MIR7-1, PTPRU, TRPV2, TNXB,
ADAMTS13, PDGFB, IFNAR1, CPLX2, FTO, APOC3, PNLIP, PRMT3, SPI1, IGFBP3, MPO, UBE3A, RUNX1T1, ERCC1, MIR22, NDST1, TNFSF10, NOS1, CETP, FPR1, BGN, INS, RGS4, IRS1, PRDM5,
ODC1, FAS, GLI1, SRA1, EGLN2, IL18, CCL8, CTNNBIP1, CRP, CISD1, TP53I3, PIN1, MAP3K4, CHRNA4, REV1, TSC1, ZNF10, MCFD2, MYO9B, ADNP, RHO, PROC, TFF3, SMARCB1, TLR7,
AZGP1, ANGPT2, MAP3K2, POLR1A, CD59, CD27, B4GALT7, CABP4, PRL, ACVR1B, TLR6, PTGER4, POMP, ENTPD1, TRPA1, KIR2DL3, BID, IGF2, COQ4, XRCC1, SNRPE, RAD9A, ERP29, EXTL3, PER1,
HLA-E, G6PD, DCLK1, MIR155, DIO2, RGS17, MEP1A, ING3, XPO7, PTGIS, DYNLRB1, LPIN1, RAP2A, IDH1, SLAMF6, SLCO1C1, PRR5, SLC3A2, GLRX, PSIP1, KCNJ3, PCSK2, COP1, TMEM8B, TK2,
MON2, GRIN2B, CD36, RAB27A, IL4, FUS, S100B, A2M, COL1A1, PPP1R13L, JAK2, MIRLET7A1, IFITM3, KCNJ8, RAD50, PLCL1, GRIN3A, MMP1, LYZ, PLXNB1, MAP3K5, SLC16A10, MTRR, CENPW, BCO1,
WNT3A, PRKDC, HSPD1, LEPR, ITGB4, KCNQ2, SLC7A8, PRP4K, GSTT1, RAB8A, VAMP7, GRK2, F3, CGB3, OBSCN, UGT1A, PTPRO, EIF4EBP1, FOS, TERC, DYNLL1, PIGR, CYP2C8, SLC19A2, RAP1B,
PTPRQ, AK1, ISG15, F7, ICAM1, PTPN1, EIF4A1, AHCY, ASF1B, PRKCQ, MIR200C, KCNN3, DSE, ENPP1, GJB1, TMPRSS2, ARG2, BCR, ADH1B, TARBP2, UTP6, YBX1, PGF, AKR1B1, CLIC4,
EYA1, NCAM1, COL18A1, BRIP1, TMED10, ATP13A2, PTK2B, ZAP70, RASD2, PDK3, KL, RPSA, AURKC, CDK7, CXCL11, NOX5, EZR, TIRAP, MIR143, MIR708, PYY, MAP1LC3A, SLC39A4, KCNK18, LRP1,
KDM1A, KDM5A, BTBD10, GH1, FMOD, AATF, ABCA4, HAS1, RUNX1, APOA5, HSPB2, PRKN, CFL1, ACTA2, LCP1, GCK, HNF4A, HSD11B1, SFTPD, PTK2, ITK, MKI67, SLC4A1, HSPA4, GABPA,
CENPA, CYP2J2, FAAH, FASLG, COL2A1, FBXO32, CDC25C, RGS10, HSPB1, CYP1A1, APC, TRIB3, MAD2L1, LOX, TNIP1, SLC22A2, SLC16A1, FLT1, VTN, ST6GALNAC2, ABCA12, FCER1G, ITGB8, MYH1, LIPE,
LILRB1, RECK, DMPK, SORL1, MAOA, BMP4, CAPN10, PSENEN, ADRB1, MBL2, C5, SLC11A1, MAGED1, ITGA3, SLC19A1, PER2, HSP90AA2P, ZFX, MIR150, TIMELESS, SLC15A1, CRYAB, HNRNPD, SYNPO, MECP2,
DISC1, UNC93B1, MCM7, DAB2IP, SAMD4A, IL13, DDX39B, TNFSF13B, NCOA1, PRKAR1A, TNFRSF10B, ING1, TXN2, BUB1B, ETS1, GCH1, FZR1, CLEC4M, SCARB2, CASP8, CBX1, CKAP4, NLK, TTF2, PRRC2A,
RGS13, CDK2, ITPK1, TLR2, STK4, BLK, NPPA, FUT1, MGAT5, ATR, C9, ANGPTL4, HORMAD1, MIR224, CD46, SRC, CTNNB1, UBQLN1, IGFBP1, RASGRP1, RASAL1, POSTN, NGFR, ADM, PIK3CG,
BHMT, FEN1, EDNRA, MIR132, USF2, MEIS1, NR3C2, TLR1, MIR27A, FGF10, KLF6, KIR2DS2, SLC2A2, RPS6KB1, PON2, SELPLG, PDE4A, LAMA5, TGFBR3, AMH, ACP5, HOTAIR, CD58, DGKD, RNF213,
SOCS6, PDCD1, S100A9, CTSV, EPHX1, IL11, NEFL, ACTBL2, MCOLN1, BNIP3, PCDH10, ANXA2, AHSP, GRN, FOXM1, TLR5, PTPRJ, AHSG, GLO1, XIST, MIR152, DPY30, SRGN, BTRC, SLC17A3,
DLX2, TAF1, FABP1, SLC38A2, DPYD, SCO2, SPRR2A, EDN1, SERPINA5, ABCC11, CRY2, MC4R, MAP4, ELK1, SYMPK, KRT18, KCNMB4, MIR146A, CYLD, NUCB2, GCGR, CDC27, F2R, PRKAA1, NCOA3,
SLC12A5, TAPBP, MVP, TYK2, GRB2, AKR1C4, UCP2, BBC3, NCOR2, NR1I2, ITGA9, TFPI, CD40LG, CLEC11A, GDNF, SOCS5, KCNV2, CCN4, EMP1, COQ5, HTR1A, ST3GAL5, FGB, GHRL, BRMS1,
MIR375, GRIN2C, NPR2, CXCL16, TRPC1, NFKB1, TPO, MADD, P2RX7, LIF, MFN1, IGF1R, CLSTN1, KDM4A, TICAM2, TMOD2, GSTM1, CYP3A5, SP3, SEC23A, MIR33A, NME2, INPP4B, IRAK1, APLN,
SLC6A6, HBB, MYD88, SIX6, NSMCE2, FST, RAC1, PADI2, GCNT3, GDAP1, MMP3, CX3CL1, RNF19A, REG1A, SCNN1B, EXOC2, COL3A1, CENPE, CREB1, GABRA1, ASS1, PIWIL3, CLDN7, PDCD5, NEWENTRY,
PDGFRA, BCL2A1, CCL11, CDK9, AKTIP, VAPB, HBA1, SETBP1, F5, ATG16L1, LPA, DKK3, GJB6, KLK6, B3GAT3, ASL, HTR3B, HMGB1, RPS19, GPC3, SAA1, ADORA2A, MTFMT, SELL, GLIS3,
TACR1, MIR122, PXN, IRF5, PGRMC1, ATM, LECT2, CTTN, NR1H3, YWHAZ, LGALS1, TNFRSF13B, FANCL, STAT1, TOX, TBCC, NAPSA, KLF17, CYP2D6, GRM6, DAXX, VHL, NECTIN4, NFASC, FBXO7,
PARP2, AICDA, ATIC, FCGR1A, SLC51B, SST, FLI1, SOCS1, SULF1, RFTN1, CCN2, IL5, PNPLA2, DHCR7, RORC, AMER1, EIF3A, DGKE, RGS3, TPH2, RAF1, POU2F1, CD244, LUC7L3, FSHR,
TBX5, HCRT, PLIN1, PRKG1, SLC16A2, SLC28A1, PKLR, TSHB, PIP4K2A, PPARG, XRCC6, IGFBP2, GABRA4, PLAT, PLA2G2A, GALK1, SHANK3, PRDM2, TERF2, STIP1, PTPN11, CLOCK, CA2, SLC7A11, MIR196A2,
SCNN1A, OPA1, IL7, EGR1, HFE, GCKR, HNF1B, BRDT, TSHR, BMP2, PMAIP1, DHFR, UGCG, SMARCA5, EPAS1, MIR29A, NME1, VWF, ILF2, RBP4, PIBF1, GPD1L, SLC44A1, SLC2A9, PVALB,
GDF9, TRABD2B, LTB4R2, FANCA, SLC2A1, FABP7, VCAN, SH2B1, RAB18, P2RX1, PTPN6, TNFSF11, TTF1, PPARGC1A, NPSR1, ESR1, AMPH, PRDX1, SHH, MTPAP, BMAL1, MTHFD2, ATP1A1, GALT, BCL2L12,
ERVW-1, SGK1, SFRP4, CRY1, ADAM15, TGM2, ESR2, MIR19A, PDE4B, CD44, TAP2, SKP2, PABPC1, MEN1, NOX4, ATP7A, PAX9, CYP2R1, SHMT1, B2M, EXTL2, TRIM29, CKAP5, HK2, KLF2,
KLRC3, NRBP1, FMO3, PSEN2, GSTM3, HRNR, DCLRE1C, TXNIP, KIR2DS3, RICTOR, FTL, NODAL, PTPA, CLDN10, MIR23B, NUCLEOLIN, KCNJ5, CD55, MIR639, LCP2, NEDD4, CD82, PMP22, PLD1, IFNG,
CXCL14, PDYN, KLK1, TOX3, FOXP2, COL4A2, MUC5AC, MIR130A, OLFM4, TP53BP1, APPL1, HTR2A, PDE9A, NCR3, CD40, IL2RA, KLK7, GPRC5B, PRKCH, RAD17, HPR, THPO, FAP, HLA-B, SUMO3,
LGALS9, ARSB, GNAS, SLC5A8, TAP1, CTSK, CCNB1, GRK3, ENDOG, DBN1, CYC1, FXN, GRIK1, CCR9, PGLYRP1, ACP1, CDC34, CDK2AP1, SLC16A4, PRKAA2, FSHB, NOS1AP, HPCAL1, IL12A, STMN3,
CYB5A, C9orf72, CMTM5, CACNA2D3, TRRAP, INHA, SUMO4, PHLDA1, ADH1C, IL33, SLC5A2, CARTPT, PRKCA, PROM1, H2AZ1, PARD3, MST1, MICB, GATA2, RPA1, RRM1, SNAI1, TRPC5, HOXA11, MAGEC2,
KIR2DS1, NQO2, GTF3C1, KCNJ18, AKT1, PTPN2, WNT16, PCBP1, NKX2-1, VGF, USP21, AXIN1, CLCA2, SNCA, PPM1A, IL25, SERPINF2, CHRM3, MEST, ATP6V0C, ACTC1, IL1B, FBP2, DSG2, STX3,
NDEL1, DSG1, CLTB, TNFAIP3, RYR2, TXN, HOXC10, PLCB3, DOC2B, SNRNP48, ARG1, IL27RA, CHEK2, SOX2, GRK6, HSD17B1, IRF3, KLF11, TLR3, SRP14, ERVW-2, PCSK6, ADRA2C, CDKN2B-AS1, PFKFB3,
IL12B, EXO1, SCN10A, ABCG2, CEBPB, TRAF6, CORIN, CRYAA, OGG1, MIR145, LXN, ADAM12, DBI, NR5A1, SLC29A1, GABBR2, HLA-DPB1, TNFRSF1A, MIR9-1, ADCYAP1, SERPINA1, IL23R, PINX1, GKN1, SGCA,
NF1, GAB2, VEGFD, CDC14B, PKD1, FGF2, ABCB4, VPS18, HMGB3, GALNT10, BEST1, FGF19, PRPS1, STIM1, KIF21A, UGT2B17, BAMBI, S100A6, RGS1, ABCC2, CFHR1, CD4, AGT, EIF2AK2, MGMT,
ADA, TOX2, SPTBN1, TRPV4, GAD2, DRD3, HRH1, TNFSF13, CAMTA1, HSPA12A, ABCA1, OLA1, HSP90B1, LARS2, GATA6, IBTK, CPT1A, RARRES2, ETFA, EDA, ROCK2, CYP2C9, TFF1, SENP1, F13A1,
SAMHD1, ALPL, PGR, MAPK14, SIAH1, RMRP, FABP4, UMOD, ATAD3A, HYAL3, TOP2B, COQ8B, IL24, SEMA5A, HK1, EIF2B2, PCGF6, MC1R, GP1BB, SMURF2, FBXW11, MIR93, GAS5, NOTCH1, PAX5,
PYCARD, IRS2, KRT7, IL21, DEFA5, KLRA1P, CASP3, ANK3, ANKS1B, CLU, TXNRD1, GCG, UGT2B7, KLHDC8B, PMCH, MSH2, FAM167A, BCL2L11, HDAC4, SERPINE1, MIR506, SEC14L2, IL33R, MYCBP, CTLA4,
PSEN1, GATA5, CD81, CD80, CEBPD, KLHL1, ADM2, MIR223, CTNND2, MIR199A2, HSF1, ESAM, SMO, MAP2K1, ITGAL, EMD, UGT2B10, CYP3A4, BMP6, BAK1, CASR, PDK4, SLCO4A1, RGMA, CDK8,
FBXW7, EPB41L3, SLC1A2, GLP1R, SP4, PLTP, NSD1, CDKN1B, SENP2, CNN1, PTGES, TM4SF5, FGF7, TERT, HDAC1, NRP1, FOXD4, SH3PXD2A, RAB20, ALCAM, MEFV, SNAI2, VCAM1, ACAT2, RNASEL,
TIMD4, ACE, S100A4, NHERF1, TXNDC8, SRF, BCYRN1, CTNND1, CXXC4, IFITM2, MIR888, ADCY1, SELE, TFPI2, DHODH, CHFR, PHOX2B, FOXO1, CELA3B, ZDHHC2, RAD54B, FSTL3, WNT1, LYN, SEMA4D,
ABCC8, MYOC, MMP9, AIRE, COL5A1, TMPRSS4, CXADR, MIR34A, WDR83, IL7R, ADAM33, ITGB1, NANOG, IL13RA2, COX4I1, MIR608, VEGFB, MAVS, FABP5, CBX5, CXCR3, LEP, XRCC4, IMP3, NIPBL,
FPR2, IGHE, HGF, TGFBR2, BSCL2, ATP1B1, CCR7, PPP1R26P1, MTR, SDF4, FUT2, NTF3, GATA4, CD274, DDX25, SLC5A7, FCGR2B, PILRA, JUNB, HAS3, IL1RAP, MIR1288, NPY5R, TRAF3, KRT5,
REN, DMD, PROZ, DEFB1, STIM2, IFNGR1, NPC2, PBX1, GSTP1, GLI3, PECAM1, DMC1, DTNBP1, HUWE1, ING2, IGFALS, EPHB2, THRA, RALGAPA1, MTNR1A, CCNO, SOAT1, BAX, SFTPC, MIR181A2,
EGF, KALRN, NOTCH4, TAGLN, TNS1, LMAN1L, HHIP, ZFPM1, DNAJB4, CLDN1, EIF3E, ARAP3, RTN4, IL15, SGCB, PIM2, IFIH1, MORF4L1, OXTR, NOS3, RAB29, FKBP5, TP73, ADRA1A, SSTR3,
NOS2, ECHS1, AFP, TFAM, PDCD4, GAB1, SLC25A19, DUSP4, CD24, SMN2, E2F4, GABRB3, BMPR2, STMN1, MIR101-1, AKT3, DLD, REST, KLRC1, FOXJ1, MAPK10, CD38, CYP2B6, APAF1, PEX7,
ABCC4, NDUFA13, SELP, TINF2, ARTN, RARB, CDKN1C, NKD1, GYPB, BTF3, SEMA3B, MBD3, LILRA3, UGT1A1, KISS1, TRG, HCFC1, GLS, MSH6, XBP1, LDHA, COL7A1, SIRT2, NGF, CERK,
CAMP, PPFIA4, IK, CUL5, C3, GSN, DLC1, DLL4, SIM2, NECTIN1, MIR26A1, GLUL, RABGAP1L, STAT3, SLC1A3, IFNA2, KPNB1, IVL, BAG6, SMAD4, IL1R1, GNB3, KLK3, FOXH1, TGFBR1,
DOK7, MS4A1, ADIPOR2, KCNMA1, MICA, ITGB3, CYP27A1, GALE, PCK1, NOTCH3, CREBBP, SERPINA12, KLHL40, F10, LRP6, RHAG, APP, SPDEF, XPA, MIA3, CAMSAP2, KIR3DL1, DEFB4A, DAG1, CCND3,
RIOK2, UGT1A7, ELF1, NAMPT, TCF7L2, MAU2, PAH, GCNT1, SLCO4C1, BTG1, PAFAH1B2, HAVCR1, TCEAL1, MIRLET7G, KCNH2, MIR196A1, UCHL1, PRDM16, HAO1, GGT1, MMP14, TP63, AOC1, SLC37A4, CDX2,
POPDC3, PDGFA, NPAS2, F2, NFKBIA, UBE2I, APTX, THBS1, ENG, FABP2, TSLP, TEK, VIPR1, JUN, DUSP2, SRD5A2, ZNF266, CCK, SPRY2, PIK3CB, UBE2H, AGER, TXNRD2, MYP13, MIR519B,
CHI3L1, POMC, CYP1B1, MYCN, TNFRSF11A, TBX2, HPGD, SLC5A3, ANXA5, SCGB1A1, FETUB, TCAP, RPS6, CD19, COL1A2, JUP, XIAP, ECSCR, BMI1, PRKAR2B, MAFA, LMNB1, HNF1A, AUTS2, GNAI2,
RFXAP, SLC29A2, PNPLA3, IDH2, EEF1A1, BANP, IRF7, NMNAT2, KAT8, CAPNS1, RUNX3, SERPINH1, GJB2, HDAC10, EFEMP1, CDC14A, LGR4, ADAMTS5, FLOT1, ITPA, TIMP2, SCD, HNRNPK, RER1, CCKBR,
CYGB, NQO1, MIR133A1, PCSK9, TFAP2B, CRISP3, GIT1, ACADVL, GFAP, EIF4H, FOLR1, HDAC6, IDO1, C4B, CTSL, NEB, MFN2, RGS2, MRC2, U2AF1, ELAVL1, EHF, CD6, STAT5B, PML,
PLAU, ARID1B, TRPV3, AMBP, ATF3, EIF2B5, F13B, DYSF, DDIT3, TXNDC17, CFLAR, TGM3, HAS2, MIR212, FGG, DNAJC6, RNLS, WIPF2, CR2, RRM2B, MME, GUSB, SCARB1, BIRC2, DAPK2,
PTRH2, HCAR2, MARVELD2, NOX3, DEXI, PF4, NRF1, ZFP42, HMGA1, SMAD7, MIR141, CCN1, MIR128-1, TOX4, CDKN2A, C1QA, DGCR2, NR1H4, BCL2L2, SCN1A, BANF1, ALDH1L1, CAV2, SLC31A1, PCLO,
CENPB, YWHAG, CSF2, XRCC5, EPHA4, CYP4A11, ACTN1, BLMH, MBTPS1, MIR139, CEL, IL10, CEBPA, PEBP1, ATF1, HOXB9, MIR520G, TNFRSF13C, BACH2, BDKRB2, FHIT, CAV3, PPARD, UGDH, LOXL1,
ERBB3, NR2F6, BAD, TLR9, DRD4, PRKAB1, METAP2, PARP1, NAT1, CDKN1A, SRD5A1, RSPO2, ERCC2, TRIM11, C5AR1, SIGLEC8, APOE, CD226, ARC, ARX, INSIG1, REG3A, VEGFA, MAPK8, F11,
TFAP2C, SLCO3A1, MEF2A, F11R, EIF3C, ILF3, DGCR8, FOXP3, PPP1R10, TF, TPP1, ANXA1, SLC22A3, MIR137, ACE2, ALDH2, KLRG1, PLIN2, MIR92A2, PAK1, IFNB1, LEPROTL1, ATG5, RAP1GDS1, DLG5,
SREBF1, GJB5, DNTTIP1, PTGS2, MIR302A, TAL1, PRSS8, ICAM2, MAPK9, DRAM2, BGLAP, NBN, SERPINB5, TPM2, FZD5, RAD23A, GATA3, MIR335, CASP9, VAV1, CSTA, PEA15, ABCC9, RRM2, MVK,
FOXA2, CNTNAP2, JAM3, RELN, SLC24A5, MYC, ADIPOR1, ING4, AURKA, P2RY2, PTP4A1, RBM8A, JADE1, DUSP6, MIR149, PRKCZ, KLF15, PARD6A, ITGAV, EIF4B, LY96, AGTR1, CANT1, GP6, CLDN4,
PLEC, SKAP1, RAD51, TNF, STX4, NRG1, FBLIM1, BRCA1, IL12RB1, KAT2B, THBD, CX3CR1, CSMD1, ENHO, ATOX1, PLA2G7, FOXC1, EDNRB, SKI, FECH, SH2D1B, PRKD1, PRKCE, RXRA, LIPH,
TWIST2, IL1RN, SERPINA10, HLA-C, CAMK2A, BIRC5, SLC25A27, POLH, UROD, PON1, SHBG, ZEB1, TERF1, NF2, EZH2, PTPN9, CAVIN1, APOA1, SEMA3C, XPO1, GAD1, HLA-DQB1, PROS1, MIR21, APOA4,
ST14, MASP2, AGGF1, KLF9, C2, PMS2, MTTP, ATP2A2, RETN, GABRB2, MIR148A, ETFDH, GPS2, IL2, MIR200B, SLC51A, CGA, FOXE1, KLKP1, E2F3, PIK3R6, IAPP, MIR181B1, CBX7, SLC5A1,
BDNF, RBL2, CRKL, PERP, IGF1, KIT, ADO, MIR29B1, HNRNPA1, CEACAM1, ETS2, PPIA, BTG2, PTN, DUSP3, RGS16, SLC34A1, VSIG1, MIR25, MKX, PAX3, FGFR3, LMAN1, FCGR3A, NFKB2,
HP, AHR, KMT2A, HOXA9, CYP11B1, SRRM4, MMP13, SERPING1, SFRP2, PDX1, KCNMB1, CASP1, PLAUR, PROX1, OSM, CYB5R3, E2F1, TNNT2, MUTYH, GGH, ORMDL1, RHOA, EDN2, SYP, NUP214,
EEF1A2, CLTA, RHEB, NCSTN, ORMDL3, DEFB103B, RBM20, PNPLA6, VDR, APLP2, IRAK4, TNFRSF11B, KCNA2, MMP7, HSD17B10, MAP3K1, ARSA, SOX15, ROCK1, HPSE, FOSL1, SLC6A4, LCAT, ACTG1, F2RL3,
EFNA1, ADD1, RHD, CD1B, MAPT, ACKR1, NEDD8, PTP4A3, ITGB5, SAMSN1, RND3, TBX21, GNAQ, FOXQ1, LIPC, CDKN2B, APOM, PCNA, CUBN, ID2, SURF4, FGFR4, POLL, CPS1, DCN,
STRA6, SLC5A5, GSTM2, RPGR, TLR10, HTR1B, PHF8, GUCY2D, MDM2, LPL, SOS2, AQP9, CTSD, SGCE, PTHLH, VIP, CYP2C19, ADARB1, PTGES2, ACLY, IL6ST, RELB, NME3, MIF4GD, AKR1C3,
GCLC, NKX3-1, CCL2, INA, SDCCAG8, LPAR5, TAC1, CPB2, AQP4, CLDN18, PRG4, ARHGAP21, CES2, SPAST, RSAD2, CGGBP1, SOX4, TET1, KLF4, TCN2, RET, HMOX1, MPG, KIF6, SLC12A2,
OCTN3, IL20, LEPROT, INHBB, TH, APH1B, FANCG, POGLUT1, UCP1, LIMK2, HDAC3, CP, MMP8, RLN2, SERPINB9, DEFA1, SEC62, TSC2, MIR126, SLC26A4, SDF2, GBA1, SOCS3, ATP5PO, MIR222,
MEP1B, RGS19, BCL2L1, TP53, AMHR2, MUSK, IL6, NCR1, NKX2-5, MYH9, LCN2, HLA-G, CDH17, PROCR, CDK10, MIR211, SPRY4, CYBB, NOD2, NPR1, FOXC2, HMGCR, CCND1, DLK1, KRAS,
SPINK5, PRLR, CPT1B, WWOX, MIR199A1, HAPLN4, ACAN, AURKB, ALOX15, LRRK2, SLC7A5, THBS2, AKT2, GFER, DPAGT1, ZBTB16, TNFRSF6B, GRK1, FLG, GIP, ZBTB7A, FN1, CALCR, GZMB, VASP,
FLT4, EFHC1, MIR24-1, PAEP, GCDH, GC, APCS, PTX3, IFNA8, PTPRM, MET, FADD, PAPSS2, DLL1, NCOA7, MESD, LGALS13, SFRP1, DKK1, MUC5B, MIRLET7I, FCER2, HAVCR2, LTF, PTPN22,
ATP1B3, ELOVL4, CYP19A1, VMP1, CCL5, CCNA2, RPS27, BIRC3, LGALS3, ACADS, POU5F1, ANP32B, CNR1, SMPD1, BFAR, KLRK1, OXT, SCN5A, USF1, OSBPL8, CXCL10, AFM, RFC1, ROBO1, DPPA3,
PER3, PROKR1, MYH7, EGFR, ACKR3, TPX2, COPS5, P2RX4, SAT1, APOB, GPBAR1, TXNL4A, CTSS, CSPG4, SCGB3A2, TMBIM6, CCL20, HIF1A, APBB1, DAB2, MBTPS2, XPC, RTN3, RDH16, CAV1,
PRKCD, TK1, DNM2, HBEGF, TGFB1, HRAS, AR, ITGB2, RYR3, RTCB, PRRT2, WNT5B, SCNN1G, CKM, CAPN3, FAIM2, AGFG1, ANK2, NCOA2, GFPT1, COX20, DARS1, AFAP1L2, POLK, GABRD,
ANXA10, KCNQ1, UBD, CDC42, IL6R, CXCR4, CD9, GNRH1, TRA, SDC1, ILK, AKAP13, CYP11B2, MIR205, DCD, TLR4, DUX4L1, KCND3, MAGEC1, NPPB, BMP7, MAP2K4, IPO8, YY1, DHCR24,
NXF1, MGAT1, SOD1, APOH, HABP2, XRCC3, OPRM1, ERRFI1, GLA, KLK5, G6PC2, CCN3, SOD2, DNMT3B, ADIPOQ, CYP2S1, NEIL1, CADM1, VPS54, CHTOP, MSTN, CNR2, ADORA2B, MSRA, EFNA5,
TPH1, SRRM1, PKM, TRAF3IP2, GRIN1, NCF1, VCL, CYP2A13, AXL, OPRD1, CBL, CYP27B1, CCND2, RCC1, FCER1A, CAPN1, L1TD1, CXCL1, ACTL7A, APPL2, NONO, ENPP2, CHEK1, FLCN, BRAF,
MIR218-1, NPY, CD14, DSC1, CRABP1, MAP2K7, FZD6, PENK, RB1, CR1, PRDX6, TRIM8, TNNI3, SPAG16, COMT, TFF2, PTTG1, CDK1, EIF2B1, ABCG8, GSTZ1, MIR23A, CD209, NRCAM, FPGS,
ANPEP, FBLN5, MIR494, MIR214, PRDX4, SEM1, CTNNA1, RGMB, ADH4, CDH1, UROS, SOSTDC1, IFITM1, DGKZ, SFN, SPN, MTNR1B, WSB1, IMPDH2, GSK3B, MIR133B, ROBO2, NMNAT1, CACNA2D2, WT1,
PRKCB, FADS1, ELANE, GJA5, S100A7, DRD5, MTOR, CALR, EPO, STAT5A, MIR195, MLH1, FTH1, GABBR1, ALOX5, GUCY1B1, CAST, TYR, THRB, PTGER3, SCN3B, HDAC2, PPM1D, WFS1, PSMB8,
DNMT1, ADCY2, PRNP, SPARC, SOST, MMP12, RNASE1, IKBKB, MAPK1, ARNT, CSNK2A1, CLN5, CHRM2, NT5C3A, UGT1A9, MIR200A, CDH2, MIR221, NAT2, F2RL1, DNAJA1, EIF2AK3, PPP2R1A, ECE1, TNKS,
MIR31, CDCP1, RAB31, HCN4, ERCC5, KEL, MAN2C1, PLG, STAT6, DACT2, CAT, SLCO1B3, SLC22A12, CD247, KAT5, S1PR3, RHOT1, BCL2L15, SMG1, HSPB8, PI3, GATA1, ZDHHC21, TOMM40, CNP,
LIG1, ETNK1, AKR1C2, KITLG, SIK2, FFAR4, CHRNA7, SLCO1A2, HNMT, EREG, NLRP3, TYMS, ARHGEF12, SV2A, SELENBP1, PKP2, QSOX1, CHUK, FANCM, AVPR2, SLC9B2, SHOX, SCN9A, CYP24A1, ZNF214,
ANGPTL3, PEBP4, GRK5, MAOB, ACSM3, FSCN1, PRSS56, BUB1, GJA1, ABCB11, RACK1, PAXIP1, COL6A6, ARRB1, CREM, UNC13D, SLC17A7, TRIM21, KCNJ11, MTDH, JAK1, SDC2, CTSB, SPR, PAX6,
GAA, BLVRA, ATXN3, APOBEC3G, TIMP1, CA9, ERCC4, AMPD1, HLA-A, ARRB2, CYP2A6, OLIG2, LEPQTL1, CHSY1, ACRBP, PABPN1, MIR142, NPHS1, CXCL12, S100A12, FADS2, PPP1R9B, BST2, KIR2DS5, EGFL8,
SLC22A1, CCR2, PTEN, IFNL3, MACC1
